Red Blood Cell (erythrocyte):Placenta
Homo sapiens, Enrichr library CellMarker Augmented 2021

Set type: marker genes of a cell type
Resource: http://biocc.hrbmu.edu.cn/CellMarker/

Genes (99):
- MNDA (myeloid cell nuclear differentiation antigen)
- TSPAN32 (tetraspanin 32)
- CLEC1B (C-type lectin domain family 1 member B)
- TYROBP (transmembrane immune signaling adaptor TYROBP)
- HK3 (hexokinase 3)
- LGALS12 (galectin 12)
- P2RY13 (purinergic receptor P2Y13)
- HBA2 (hemoglobin subunit alpha 2)
- SELP (selectin P)
- PGLYRP1 (peptidoglycan recognition protein 1)
- PPBP (pro-platelet basic protein)
- FCGR3A (Fc gamma receptor IIIa)
- TRIM10 (tripartite motif containing 10)
- DPEP2 (dipeptidase 2)
- HBG2 (hemoglobin subunit gamma 2)
- SLFN14 (schlafen family member 14)
- C11orf21 (chromosome 11 open reading frame 21)
- CSF3R (colony stimulating factor 3 receptor)
- FPR1 (formyl peptide receptor 1)
- AHSP (alpha hemoglobin stabilizing protein)
- GNLY (granulysin)
- SLC4A1 (solute carrier family 4 member 1 (Diego blood group))
- CA1 (carbonic anhydrase 1)
- GRAP2 (GRB2 related adaptor protein 2)
- CFP (complement factor properdin)
- TUBB1 (tubulin beta 1 class VI)
- EPB42 (erythrocyte membrane protein band 4.2)
- KLRF1 (killer cell lectin like receptor F1)
- NFE2 (nuclear factor, erythroid 2)
- LRRC25 (leucine rich repeat containing 25)
- PHOSPHO1 (phosphoethanolamine/phosphocholine phosphatase 1)
- HBB (hemoglobin subunit beta)
- DEFA3 (defensin alpha 3)
- CEACAM4 (CEA cell adhesion molecule 4)
- TAL1 (TAL bHLH transcription factor 1, erythroid differentiation factor)
- LILRA5 (leukocyte immunoglobulin like receptor A5)
- CEACAM3 (CEA cell adhesion molecule 3)
- TREML1 (triggering receptor expressed on myeloid cells like 1)
- RHAG (Rh associated glycoprotein)
- FPR2 (formyl peptide receptor 2)
- CMTM5 (CKLF like MARVEL transmembrane domain containing 5)
- CXCR2P1 (C-X-C motif chemokine receptor 2 pseudogene 1)
- SIGLEC9 (sialic acid binding Ig like lectin 9)
- PROK2 (prokineticin 2)
- SPI1 (Spi-1 proto-oncogene)
- MS4A3 (membrane spanning 4-domains A3)
- HBD (hemoglobin subunit delta)
- FCN1 (ficolin 1)
- CX3CR1 (C-X3-C motif chemokine receptor 1)
- PADI4 (peptidyl arginine deiminase 4)
- LILRA2 (leukocyte immunoglobulin like receptor A2)
- OR2W3 (olfactory receptor family 2 subfamily W member 3)
- GFI1B (growth factor independent 1B transcriptional repressor)
- S100A8 (S100 calcium binding protein A8)
- DEFA1B (defensin alpha 1B)
- HBG1 (hemoglobin subunit gamma 1)
- CR1 (complement C3b/C4b receptor 1 (Knops blood group))
- MYL4 (myosin light chain 4)
- PRF1 (perforin 1)
- IL18RAP (interleukin 18 receptor accessory protein)
- CXCR2 (C-X-C motif chemokine receptor 2)
- IFIT1B (interferon induced protein with tetratricopeptide repeats 1B)
- PF4 (platelet factor 4)
- MYO1F (myosin IF)
- P2RX1 (purinergic receptor P2X 1)
- ITGA2B (integrin subunit alpha 2b)
- HBA1 (hemoglobin subunit alpha 1)
- GYPB (glycophorin B (MNS blood group))
- DEFA4 (defensin alpha 4)
- BTK (Bruton tyrosine kinase)
- DEFA1 (defensin alpha 1)
- SLC11A1 (solute carrier family 11 member 1)
- KLF1 (KLF transcription factor 1)
- GATA1 (GATA binding protein 1)
- CYBB (cytochrome b-245 beta chain)
- LYL1 (LYL1 basic helix-loop-helix family member)
- RGS18 (regulator of G protein signaling 18)
- HBQ1 (hemoglobin subunit theta 1)
- FCER1A (Fc epsilon receptor Ia)
- LY6G6F (lymphocyte antigen 6 family member G6F)
- FCGR2A (Fc gamma receptor IIa)
- ADGRG3 (adhesion G protein-coupled receptor G3)
- RASGRP4 (RAS guanyl releasing protein 4)
- ADGRE3 (adhesion G protein-coupled receptor E3)
- CLC (Charcot-Leyden crystal galectin)
- HBM (hemoglobin subunit mu)
- LILRA1 (leukocyte immunoglobulin like receptor A1)
- HEMGN (hemogen)
- CLEC12A (C-type lectin domain family 12 member A)
- GP9 (glycoprotein IX platelet)
- CXCR1 (C-X-C motif chemokine receptor 1)
- S100A12 (S100 calcium binding protein A12)
- ALAS2 (5'-aminolevulinate synthase 2)
- SPTA1 (spectrin alpha, erythrocytic 1)
- GYPA (glycophorin A (MNS blood group))
- CMTM2 (CKLF like MARVEL transmembrane domain containing 2)
- FCGR3B (Fc gamma receptor IIIb)
- SLC25A37 (solute carrier family 25 member 37)
- TLR8 (toll like receptor 8)
